GO term: CMP-keto-3-deoxy-D-manno-octulosonic acid biosynthetic process
Species: Pseudomonas aeruginosa PAO1
Database: Gene Ontology annotations
Description: The chemical reactions and pathways resulting in the formation of CMP-keto-3-deoxy-D-manno-octulosonic acid, a substance composed of the acidic sugar 3-deoxy-D-manno-octulosonic acid in glycosidic linkage with cytidine monophosphate.
Identifier: GO:0033468
Synonyms: CMP-KDO biosynthesis; CMP-KDO biosynthetic process; CMP-keto-3-deoxy-D-manno-octulosonic acid anabolism; CMP-keto-3-deoxy-D-manno-octulosonic acid biosynthesis; CMP-keto-3-deoxy-D-manno-octulosonic acid formation; CMP-keto-3-deoxy-D-manno-octulosonic acid synthesis
Parent terms: is a nucleotide-sugar biosynthetic process
Aspect: biological process
Evidence codes: IEA electronic annotation

Genes annotated directly (1):
- kdsB (3-deoxy-manno-octulosonate cytidylyltransferase): involved in, IEA
